lateral element
Canis lupus familiaris, Gene Ontology annotations

A proteinaceous core found between sister chromatids during meiotic prophase.

Identifier: GO:0000800
Synonyms: axial element
Parent terms: is a cellular anatomical structure; part of synaptonemal complex
Aspect: cellular component
Evidence codes: IBA biological aspect of ancestor; IEA electronic annotation

Genes annotated directly: located in, IEA (8):
- REC8 (REC8 meiotic recombination protein)
- RAD21L1 (RAD21 cohesin complex component like 1)
- BRCA1 (BRCA1 DNA repair associated)
- SMC3 (structural maintenance of chromosomes 3)
- DMC1 (DNA meiotic recombinase 1)
- SMC1B (structural maintenance of chromosomes 1B)
- BLM (BLM RecQ like helicase)
- RAD51 (RAD51 recombinase)

Genes annotated directly: is active in, IBA | located in, IEA (4):
- KASH5 (KASH domain containing 5)
- MEI4 (meiotic double-stranded break formation protein 4)
- SYCP2 (synaptonemal complex protein 2)
- SYCP2L (synaptonemal complex protein 2 like)
